# Musculoskeletal Diseases

Organism: Homo sapiens
Source: DisGeNET, all sources
Class: Disease or Syndrome

Score 0.1 to 0.3 (1):
ADAMTSL2

Score below 0.1, mostly text-mined (37):
CYP19A1, P2RX7, BGN, BMP4, CD44, LTB4R, COL5A1, COL11A1, ACE, EBM, FGFR3, FLNB, HSPG2, IL12B, IRF7, MCAM, MT-CO2, NT5E, PPARG, PTH, PTGS2, PTH1R, SCT, TNF, VDR,
ZMYM2, TNFSF13B, PPARGC1A, ADAMTS5, DKK1, TRAT1, ANGPTL4, IL23A, IFIH1, PPARGC1B, MIR214, MTCO2P12

UMLS: C0026857
